Organism: Homo sapiens
Source: Enrichr library DSigDB
Set type: genes related to a drug: targets, kinase assay hits, perturbation signatures and literature links
Resource: http://tanlab.ucdenver.edu/DSigDB/DSigDBv1.0/

Genes (29):
NPY1R, CYP2C9, NR1I2, KCNK3, TDP1, EPAS1, MDM2, HIF1A, HTR5A, SMAD3, MC4R, MDM4, PAX8, PTGER2, CYP1A2, IL1B, ARRB1, NPY2R, DRD3, CYP3A4, ATXN2, CYP2C19, IDH1, PRNP, NR1I3,
NPSR1, AKR1C4, ATAD5, GMNN

Gene list: THYMOLPHTHALEIN CTD 00006891
